Organism: Homo sapiens
Source: MSigDB 2026.2.Hs, Human Phenotype Ontology

Members (14):
KRT6A, KRT17, CTSB, KRT6B, PLAA, TRPV3, CFTR, KRT16, CDSN, RSPO1, SERPINB7, WNT10A, PERP, MBTPS2

Gene set: HP_PALMOPLANTAR_HYPERHIDROSIS
Palmoplantar hyperhidrosis. An abnormally increased perspiration on palms and soles. [https://orcid.org/0000-0002-0736-9199]
Exact source: HP:0007410
